# biceps femoris

Organism: Mus musculus
Source: Alliance of Genome Resources curated wild-type expression
Aspect: anatomical structure

Genes expressed here (5):
- Mstn (myostatin): (TS28, northern) PMID:9139826
- Pitx2 (paired-like homeodomain transcription factor 2): (TS28, knock-in reporter) PMID:17166778
- Ryr1 (ryanodine receptor 1, skeletal muscle): (TS28, western) PMID:9384575
- Ryr3 (ryanodine receptor 3): (TS28, western) PMID:9384575
- Ttn (titin): (TS28, western) PMID:32900999

Identifier: EMAPA:35170
Parent terms: is a hamstring muscle
